# negative regulation of ATPase-coupled calcium transmembrane transporter activity

Organism: Bos taurus
Source: Gene Ontology annotations
Aspect: biological process
Evidence codes: ISS sequence or structural similarity

Any process that stops, prevents or reduces the frequency, rate or extent of an ATPase-coupled calcium transmembrane transporter activity.

Genes annotated directly (1):
- PLN (phospholamban): involved in, ISS

Identifier: GO:1901895
Synonyms: down regulation of ATP phosphohydrolase (Ca2+-transporting); down regulation of Ca(2+)-transporting ATPase activity; down regulation of Ca2+-pumping ATPase activity; down regulation of Ca2+-transporting ATPase activity; down regulation of calcium transporting ATPase activity; down regulation of calcium-transporting ATPase activity
Parent terms: is a negative regulation of ATP-dependent activity; is a negative regulation of calcium ion transmembrane transporter activity; is a regulation of ATPase-coupled calcium transmembrane transporter activity
